Relations of Homo sapiens MPND in curated interaction databases, through Pathway Commons

MPND interacts with APP (IntAct) [PMID 32814053]; ATXN1 (IntAct) [PMID 32814053]; COIL (BioGRID) [PMID 34079125]; DCTN1 (IntAct) [PMID 32814053]; DLG4 (IntAct/BioGRID) [PMID 21653829]; DMWD (IntAct) [PMID 32814053]; HOXD10 (IntAct) [PMID 32814053]; HSPB1 (IntAct) [PMID 32814053]; HTRA2 (IntAct) [PMID 32814053]; HTT (IntAct) [PMID 32814053]; JPH3 (IntAct) [PMID 32814053]; KIF1B (IntAct) [PMID 32814053]; NF2 (IntAct) [PMID 32814053]; NOS3 (IntAct) [PMID 32814053]; PARP1 (BioGRID) [PMID 34079125]; POLR1G (BioGRID) [PMID 34079125]; PRKN (IntAct) [PMID 32814053]; PRPS1 (IntAct) [PMID 32814053]; QPRT (BioGRID) [PMID 33961781]; RNF11 (IntAct) [PMID 32814053]; SNCA (IntAct) [PMID 32814053]; SOD1 (IntAct) [PMID 32814053]; SPRED1 (IntAct) [PMID 32814053]; TARDBP (IntAct) [PMID 32814053]; TBX5 (BioGRID) [PMID 35182466].
MPND interacts with TERF2IP (BioGRID) [PMID 34079125]; USP30 (IntAct/BioGRID) [PMID 19615732]; USP36 (IntAct/BioGRID) [PMID 19615732]; WFS1 (IntAct) [PMID 32814053].